# 5,7-DIHYDROXY-4-METHYLCOUMARIN

Organism: Homo sapiens
Source: DGIdb

Targets (4):
- HSD17B10 (hydroxysteroid 17-beta dehydrogenase 10): DTC
- CYP3A4 (cytochrome P450 family 3 subfamily A member 4): DTC
- TNF (tumor necrosis factor): DTC
- NFE2L2 (NFE2 like bZIP transcription factor 2): DTC
